Gene list: Hypoaldosteronism
Species: Homo sapiens
Database: Harmonizome dataset DisGeNET Gene-Disease Associations
Description: Abnormally reduced levels of aldosterone. (Human Phenotype Ontology, HP_0004319)
Link: https://www.disgenet.org/browser/0/1/0/C0020595
Set type: disease
Association: gene-disease associations curated from genetic association studies
Measurement: genetic association by data aggregation from genome-wide association and other genetic association studies

Genes (18):
GGCT CYP17A1 TPO MC2R SLC30A10 PTH NR0B1 SLC30A8 REN HSD3B2 CHD7 POMC CYP2C19 CYP11B2 NR3C2 CYP21A2 RHCG SCNN1G
